GO term: integrin alpha6-beta1 complex
Species: Xenopus tropicalis
Database: Gene Ontology annotations
Description: An integrin complex that comprises one alpha6 subunit and one beta1 subunit.
Identifier: GO:0034675
Synonyms: alpha6-beta1 integrin complex; VLA-6 complex
Parent terms: is a integrin complex
Aspect: cellular component
Evidence codes: IBA biological aspect of ancestor

Genes annotated directly (1):
- itga6 (integrin subunit alpha 6): part of, IBA
